Transcription factor: SP140L (SP140 like nuclear body protein)
Species: Homo sapiens
Database: ChEA3 tissue library, upper GI
Content: genes co-expressed with the factor in samples of this tissue

Co-expressed genes (300):
UBA52P7 NPPC RPL39P36 DNAJB1 HMGN1P20 UBTFL8 STARD6 RP11-522B15.1 DUXA AC016549.1 RP11-697E2.6 PKMP3 RP11-144C15.2 KCTD19 TTLL10 RP11-713H12.2 AC092933.4 WASH2P CTD-2545M3.6 RP11-777J24.1 SPDYE21 RP11-407P18.1 RP5-864K19.6 RP11-724O16.1 LINGO2
PARN PXDNL MAPDA ELF5 AC004813.1 TMEM221 GALNT13 CDKL4 HACL1 LATS2 AC107081.1 CFAP141 RP1-102G20.2 RP11-1348G14.7 RP11-474C8.5 PIGPP2 EDDM3A MTNR1A PXK TVP23BP1 REEP5 GPR27 PRR9 THAP12P6 RP11-289I10.2
FAM27E2 FGF17 LINC03043 ETF1P1 RP11-486A14.1 XXBAC-BPG32J3.22 PLK5 CTC-281F24.2 TRIM51 PHYHIPL DNALI1 RPL23P2 NKX2-4 AL049794.1 MTND5P5 RP11-507M3.1 RP1-161N10.1 MUC15 TLDC2 LCNL1 NEK9 PRKCB RPL12P34 NATP CAB39L
CTSK DPY19L1P2 IL18R1 SEC63P1 AC018892.3 HNRNPA1P57 ENPP3 RNASEL ERLIN2 STMND1 FNDC9 IFT54 PROS2P SNX24 PGGT1BP1 BBC3 RP11-26H16.4 CTD-2015B23.2 TMEM229B NPIPB8 CPNE9 CA10 RP4-781L3.1 HNRNPA1P3 ANKRD26P4
GPANK1 TAS1R1 AC007325.3 AC023491.1 PDCD6IPP1 PCDH19 TGM7 NLRP6 ARFGAP1 SORCS3 NKD2 BMPR1AP1 SERPINE3 C16orf54 ERC2 GNAZ LY75-CD302 HNRNPKP2 CBLN2 FCRLB TPI1P1 SIL1 RP5-877J2.1 RPTN RP11-481K9.4
RPS16P8 PPP1R14D POP4 RPSAP74 RPS15P9 ATP8A2 MYT1 MTATP6P27 LL0XNC01-116E7.1 LUZP2 FAM86LP RP3-418A9.3 TRIM60P14 RP11-182J1.14 TMSB4Y KCNG3 HERC2P10 DNAJC19P5 RP11-654E17.2 RUMY4 H2BC8 KRR1P1 BANF1P1 SCRT1 RPS24P16
ADAM20P1 APOOP5 KLF17 XXBAC-B444P24.10 ALG9 AP000350.6 IL24 TGS1 NR4A3 SELENOV SYS1-DBNDD2 GIMAP1 RP11-134F2.8 RP4-725G10.3 BRINP2 ZPBP2 DRC8 SYTL4 PLCXD2 RERG CTD-2235C13.1 GPAT3 VEPH1 ADAMTSL5 RP11-1415C14.3
HSP90AA5P ABHD14B SERF1B SEMA5B PAM RP11-209A2.1 EEF1A1P3 MCU ZNF16 RP3-454G6.2 TSHZ3 ZMIZ2 RP11-540D14.8 SFTA2 TRABD2B GNLY GTPBP6 PCMT1 URI1 SGIP1 CAMK1D RP9 STMN1 WTAPP1 CCDC28A-AS1
NEUROD4 GRM6 DEPP1 CSF3R RPL10P3 ALOX5 SH3GL1P1 CEACAM6 LIMS1 GCH1 PTH2 RAB11FIP1 KLF6 ZNF155 PAX1 CACYBPP1 P2RX6 CTD-2124B8.2 CCL11 CRY2 RP11-365D9.1 ZNF141 HSP90AA2P ATP5PDP4 CBX1P2
RP4-775C13.1 FRMD1 KNOP1P5 HRH3 SLC25A18 RP11-44F21.4 PCMTD1P2 ACTL11P IPO7P1 WFDC2 RPL23AP97 ATG10 FTH1P1 POM121B AC009237.8 SNRPCP3 ZNF93 LYN LLNLF-187D8.1 ARL4D AP3S2 IL2RG RPL23AP17 LIN28B NUCB2
SHANK1 RP11-178C3.1 CDH26 CYP3A7-CYP3A51P GDPD3 BCL11B CPLX1 GTF2IP12 COX6CP3 PCDHA11 SORL1 KSR2 RP11-444J21.2 TMEM179 RPL21P40 DDX11L9 TRPM7 CHN2 ACP5 AC073464.4 TGFB3 DOP1B RP11-124D2.7 ILDR1 KCNA1
C12orf42 AC026369.1 RNF212B CCN3 AC009065.1 IRGQ ZNF695 RP3-405J10.5 BFSP1 HMGB1P26 SLC6A8 HGH1 PSMD1 AC009303.3 SEC14L1 AC083875.2 SLC43A3 VRK2 RP11-63P12.2 USP6 RSPRY1 AC024592.12 RFTN1P1 RPL32P29 FAM86C2P
